GO0042760 very long chain fatty acid catabolic process
Homo sapiens, miEAA, miRWalk GO mature

microRNAs (8):
hsa-let-7b-5p, hsa-miR-1-3p, hsa-miR-155-5p, hsa-miR-16-5p, hsa-miR-21-5p, hsa-miR-23a-3p, hsa-miR-26b-5p, hsa-miR-615-3p
